bacterial-type flagellum filament
Homo sapiens, Harmonizome dataset COMPARTMENTS Text-mining Protein Localization Evidence Scores

The long (approximately 20 nm), thin external structure of the flagellum, which acts as a propeller. Examples of this component are found in bacteria. (Gene Ontology, GO_0009420)

Set type: cellular component
Association: protein-cellular component associations from automated text-mining of biomedical literature
Measurement: association by text-mining

Genes (25):
- TLR5 (toll like receptor 5)
- NFYB (nuclear transcription factor Y subunit beta)
- HAP1 (huntingtin associated protein 1)
- WRNIP1 (WRN helicase interacting protein 1)
- CLPX (caseinolytic mitochondrial matrix peptidase chaperone subunit X)
- EXOSC5 (exosome component 5)
- HSPA9 (heat shock protein family A (Hsp70) member 9)
- GLRA1 (glycine receptor alpha 1)
- CLPP (caseinolytic mitochondrial matrix peptidase proteolytic subunit)
- IL9 (interleukin 9)
- GALE (UDP-galactose-4-epimerase)
- YJU2B (YJU2 splicing factor homolog B)
- NAIP (NLR family apoptosis inhibitory protein)
- NLRC4 (NLR family CARD domain containing 4)
- CXCL8 (C-X-C motif chemokine ligand 8)
- CYCS (cytochrome c, somatic)
- MPIG6B (megakaryocyte and platelet inhibitory receptor G6b)
- LAP3 (leucine aminopeptidase 3)
- HSPD1 (heat shock protein family D (Hsp60) member 1)
- HBD (hemoglobin subunit delta)
- CD79A (CD79a molecule)
- SOCS3 (suppressor of cytokine signaling 3)
- HBB (hemoglobin subunit beta)
- CD40LG (CD40 ligand)
- CD4 (CD4 molecule)
